Organism: Sus scrofa
Source: Gene Ontology annotations
Aspect: cellular component
Evidence codes: IEA electronic annotation; ISS sequence or structural similarity

Genes annotated directly (1):
- LTF (lactotransferrin): located in, ISS (part of neutrophil)

Genes annotated directly: located in, IEA (7):
STX4, STXBP2, CRISP3, STXBP3, ADAM8, OLFM4, CLCN3

GO term: specific granule
Granule with a membranous, tubular internal structure, found primarily in mature neutrophil cells. Most are released into the extracellular fluid. Specific granules contain lactoferrin, lysozyme, vitamin B12 binding protein and elastase.
Identifier: GO:0042581
Synonyms: secondary granule
Parent terms: is a secretory granule
